Organism: Homo sapiens
Source: Enrichr library PFOCR Pathways 2023
Set type: genes read from a pathway figure of a published paper
Resource: https://pfocr.wikipathways.org/

Genes (10):
CD44, DKK1, IGF1, IL6, SFRP2, WNT11, WNT16, WNT2, WNT4, WNT5A

Gene list: PMC5960217 F4
Study: PMC5960217
